# melatonin metabolic process (GO:0030186)

Organism: Danio rerio
Source: FishEnrichr library GO Biological Process GeneRIF Predicted zscore
Set type: genes predicted for the term from their co-expression with genes already linked to it

Genes (52):
fgf1a lurap1 myog twsg1a gdnfa avpr1ab zbtb33 ifng1r pth4 mtf1 vps39 hsp90aa1.2 zdhhc16a hsp70.3 mthfd1a egfra ly86 tgfb1a lmx1bb tmem41b asic1a pdlim5a draxina smad7 elovl5
scube1 spred2b cc2d2a sim1a pcdh15a LOC100149700 tll1 chrna6 mboat4 cnr1 csrp1a ndr2 mef2cb cyp21a2 ldb2a rab6a nr5a1a cyp19a1a nphs1 clcn2b abrab galr2b slc4a1b aicda atp6v1h
gcgrb lef1
